Organism: Danio rerio
Source: Gene Ontology annotations
Aspect: biological process
Evidence codes: IBA biological aspect of ancestor; IEA electronic annotation; IMP mutant phenotype; NAS non-traceable author statement

Genes annotated directly (9):
- dlg4b (discs large MAGUK scaffold protein 4b): involved in, NAS PMID:15660367; IEA; IBA
- kcnq3 (potassium voltage-gated channel subfamily Q member 3): acts upstream of or within, IMP PMID:21692188
- dlg1b (discs large MAGUK scaffold protein 1b): involved in, NAS PMID:15660367; IEA; IBA
- dlg1a (discs large MAGUK scaffold protein 1a): involved in, NAS PMID:15660367; IEA; IBA
- slc17a6b (solute carrier family 17 member 6b): acts upstream of or within, IMP PMID:17196531
- hdc (histidine decarboxylase): acts upstream of or within, IMP PMID:21885652
- elfn1a (extracellular leucine rich repeat and fibronectin type III domain containing 1a): involved in, IBA; IEA
- synj1 (synaptojanin 1): acts upstream of or within, IMP PMID:19424431
- dlg2 (discs large MAGUK scaffold protein 2): involved in, NAS PMID:15660367; IEA; IBA

Genes annotated directly: involved in, IEA (21):
- chrna3 (cholinergic receptor, nicotinic, alpha 3)
- unc13c (unc-13 homolog C (C. elegans))
- unc13ba (unc-13 homolog Ba (C. elegans))
- unc13bb (unc-13 homolog Bb (C. elegans))
- chrnb5b (cholinergic receptor, nicotinic, beta 5b)
- elfn2a (extracellular leucine rich repeat and fibronectin type III domain containing 2a)
- sv2bb (synaptic vesicle glycoprotein 2Bb)
- gabrb1 (gamma-aminobutyric acid type A receptor subunit beta1)
- gabrb2a (gamma-aminobutyric acid type A receptor subunit beta2a)
- gabrb4 (gamma-aminobutyric acid type A receptor subunit beta4)
- gabrb3 (gamma-aminobutyric acid type A receptor subunit beta3)
- dlg3 (discs large MAGUK scaffold protein 3)
- dlg4a (discs large MAGUK scaffold protein 4a)
- htr7b (5-hydroxytryptamine (serotonin) receptor 7b)
- chrnb1l (cholinergic receptor, nicotinic, beta 1 (muscle) like)
- unc13a (unc-13 homolog A (C. elegans))
- elfn1b (extracellular leucine rich repeat and fibronectin type III domain containing 1b)
- sv2ca (synaptic vesicle glycoprotein 2Ca)
- sv2a (synaptic vesicle glycoprotein 2A)
- cep89 (centrosomal protein 89)
- doc2b (double C2-like domains, beta)

Genes annotated directly: involved in, IBA (27):
- apba1a (amyloid beta precursor protein binding family A member 1a)
- apba1b (amyloid beta precursor protein binding family A member 1b)
- apba2a (amyloid beta precursor protein binding family A member 2a)
- apba2b (amyloid beta precursor protein binding family A member 2b)
- chrm3a (cholinergic receptor, muscarinic 3a)
- chrm4a (cholinergic receptor, muscarinic 4a)
- exoc4 (exocyst complex component 4)
- grin1b (glutamate ionotropic receptor NMDA type subunit 1b)
- hrh2a (histamine receptor H2a)
- htr1aa (5-hydroxytryptamine receptor 1A a)
- htr1fa (5-hydroxytryptamine receptor 1Fa)
- htr2aa (5-hydroxytryptamine receptor 2Aa)
- htr2cl2 (5-hydroxytryptamine (serotonin) receptor 2C, G protein-coupled-like 2)
- htr5aa (5-hydroxytryptamine receptor 5Aa)
- htr6 (5-hydroxytryptamine receptor 6)
- nlgn3a (neuroligin 3a)
- nlgn3b (neuroligin 3b)
- or90b1 (odorant receptor, family 90, subfamily B, member 1)
- or90e2 (odorant receptor, family 90, subfamily E, member 2)
- slc18a3a (solute carrier family 18 member 3a)
- slc18a3b (solute carrier family 18 member 3b)
- sncgb (synuclein, gamma b (breast cancer-specific protein 1))
- syt10 (synaptotagmin X)
- syt3 (synaptotagmin III)
- syt6a (synaptotagmin VIa)
- syt9a (synaptotagmin IXa)
- taar19s (trace amine associated receptor 19s)

Genes annotated directly: involved in, IEA; IBA (5):
- htr4 (5-hydroxytryptamine receptor 4)
- htr7a (5-hydroxytryptamine receptor 7a)
- htr7c (5-hydroxytryptamine (serotonin) receptor 7c)
- htr7d
- si:dkey-247m21.3 (si:dkey-247m21.3)

Further genes annotated to more specific terms (115):
- als2a (alsin Rho guanine nucleotide exchange factor ALS2 a)
- cacna1ab (calcium voltage-gated channel subunit alpha1 Ab)
- cadps2 (calcium dependent secretion activator 2)
- cadpsa (calcium dependent secretion activator a)
- cadpsb (calcium dependent secretion activator b)
- chata (choline O-acetyltransferase a)
- chrna1 (cholinergic receptor nicotinic alpha 1 subunit)
- chrna10a (cholinergic receptor, nicotinic, alpha 10a)
- chrna10b
- chrna11 (cholinergic receptor, nicotinic, alpha 11)
- chrna2b (cholinergic receptor nicotinic alpha 2b subunit)
- chrna4a
- chrna8 (cholinergic receptor, nicotinic, alpha 8)
- chrna9a (cholinergic receptor, nicotinic, alpha 9a)
- chrna9b
- chrnb2 (cholinergic receptor, nicotinic, beta 2)
- chrnb4 (cholinergic receptor nicotinic beta 4 subunit)
- chrnb5a (cholinergic receptor, nicotinic, beta 5a)
- chrne (cholinergic receptor, nicotinic, epsilon)
- chrng (cholinergic receptor, nicotinic, gamma)
- cnih2 (cornichon family AMPA receptor auxiliary protein 2)
- cplx1 (complexin 1)
- drd1a (dopamine receptor D1a)
- drd2l (dopamine receptor D2 like)
- drd3 (dopamine receptor D3)
- drd4-rs (dopamine receptor D4 related sequence)
- drd4a (dopamine receptor D4a)
- drd5a (dopamine receptor D5a)
- drd5b
- drd7 (dopamine receptor D7)
- gaa (alpha glucosidase)
- gabra1 (gamma-aminobutyric acid type A receptor subunit alpha1)
- gabra2a (gamma-aminobutyric acid type A receptor subunit alpha2a)
- gabra5 (gamma-aminobutyric acid type A receptor subunit alpha5)
- gabra6a (gamma-aminobutyric acid type A receptor subunit alpha6a)
- gabra6b (gamma-aminobutyric acid type A receptor subunit alpha6b)
- gabrd (gamma-aminobutyric acid type A receptor subunit delta)
- gabrg1 (gamma-aminobutyric acid type A receptor subunit gamma1)
- gabrr1 (gamma-aminobutyric acid type A receptor subunit rho1)
- gabrr2a (gamma-aminobutyric acid type A receptor subunit rho2a)
- gabrr3b
- glra1 (glycine receptor, alpha 1)
- glra3 (glycine receptor, alpha 3)
- glra4a (glycine receptor, alpha 4a)
- glra4b (glycine receptor, alpha 4b)
- glrba (glycine receptor, beta a)
- gria2a (glutamate ionotropic receptor AMPA type subunit 2a)
- gria3b (glutamate ionotropic receptor AMPA type subunit 3b)
- grid1a (glutamate ionotropic receptor delta type subunit 1a)
- grid1b (glutamate ionotropic receptor delta type subunit 1b)
- grid2 (glutamate ionotropic receptor delta type subunit 2)
- grik1a (glutamate ionotropic receptor kainate type subunit 1a)
- grik1b (glutamate ionotropic receptor kainate type subunit 1b)
- grik2 (glutamate ionotropic receptor kainate type subunit 2)
- grik3 (glutamate ionotropic receptor kainate type subunit 3)
- grik4 (glutamate ionotropic receptor kainate type subunit 4)
- grik5 (glutamate ionotropic receptor kainate type subunit 5)
- grik6 (glutamate receptor, ionotropic, kainate 6)
- grin2aa (glutamate ionotropic receptor NMDA type subunit 2A a)
- grin2bb (glutamate ionotropic receptor NMDA type subunit 2B b)
- grin2ca (glutamate receptor, ionotropic, N-methyl D-aspartate 2Ca)
- grin3ba (glutamate ionotropic receptor NMDA type subunit 3B a)
- grin3bb (glutamate ionotropic receptor NMDA type subunit 3B b)
- hcn1 (hyperpolarization activated cyclic nucleotide gated potassium channel 1)
- insyn1 (inhibitory synaptic factor 1)
- insyn2aa
- insyn2ab (inhibitory synaptic factor 2Ab)
- lin7a (lin-7 cell polarity scaffold A)
- lin7b (lin-7 cell polarity scaffold B)
- lrp4 (low density lipoprotein receptor-related protein 4)
- napbb (N-ethylmaleimide-sensitive factor attachment protein, beta b)
- necab2 (N-terminal EF-hand calcium binding protein 2)
- npas4a (neuronal PAS domain protein 4a)
- otofa (otoferlin a)
- p2rx3a (purinergic receptor P2X, ligand-gated ion channel, 3a)
- p2rx3b (purinergic receptor P2X, ligand-gated ion channel, 3b)
- p2rx4a (purinergic receptor P2X, ligand-gated ion channel, 4a)
- p2rx5 (purinergic receptor P2X, ligand-gated ion channel, 5)
- p2rx8 (purinergic receptor P2X, ligand-gated ion channel, 8)
- pcdh19 (protocadherin 19)
- pdzd11 (PDZ domain containing 11)
- pnoca (prepronociceptin a)
- ric3a (RIC3 acetylcholine receptor chaperone a)
- rims3 (regulating synaptic membrane exocytosis 3)
- si:ch211-176g13.8 (si:ch211-176g13.8)
- si:ch211-251b21.1 (si:ch211-251b21.1)
- si:ch211-264f5.8 (si:ch211-264f5.8)
- si:ch73-278m9.1 (si:ch73-278m9.1)
- slc17a6a (solute carrier family 17 member 6a)
- slc17a7b (solute carrier family 17 member 7b)
- slc17a8 (solute carrier family 17 member 8)
- slc5a7b
- slc6a2 (solute carrier family 6 member 2)
- snap23.1 (synaptosome associated protein 23.1)
- snap23.2 (synaptosome associated protein 23.2)
- snap25a (synaptosome associated protein 25a)
- snap25b (synaptosome associated protein 25b)
- snap29 (synaptosome associated protein 29)
- snap47 (synaptosome associated protein 47)
- snapin (SNAP associated protein)
- stxbp1a (syntaxin binding protein 1a)
- syn1 (synapsin I)
- syn2a (synapsin IIa)
- syn2b (synapsin IIb)
- syn3 (synapsin III)
- syt11a (synaptotagmin XIa)
- syt11b (synaptotagmin XIb)
- syt13 (synaptotagmin XIII)
- syt1a (synaptotagmin Ia)
- syt2a (synaptotagmin IIa)
- syt2b (synaptotagmin IIb)
- syt5b (synaptotagmin Vb)
- syt7a (synaptotagmin VIIa)
- syt7b (synaptotagmin VIIb)
- th2 (tyrosine hydroxylase 2)

GO term: chemical synaptic transmission
The vesicular release of classical neurotransmitter molecules from a presynapse, across a chemical synapse, the subsequent activation of neurotransmitter receptors at the postsynapse of a target cell (neuron, muscle, or secretory cell) and the effects of this activation on the postsynaptic membrane potential and ionic composition of the postsynaptic cytosol. This process encompasses both spontaneous and evoked release of neurotransmitter and all parts of synaptic vesicle exocytosis. Evoked transmission starts with the arrival of an action potential at the presynapse.
Identifier: GO:0007268
Parent terms: is a anterograde trans-synaptic signaling
Child terms with annotated genes: synaptic transmission, dopaminergic (10); neurotransmitter secretion (31); neuron-neuron synaptic transmission (2); synaptic transmission, cholinergic (19); neuromuscular synaptic transmission (10); synaptic transmission, glutamatergic (27); synaptic transmission, GABAergic (14); chemical synaptic transmission, postsynaptic (35)
